Gene list: mRNA_MEF2C_19796622
Species: Homo sapiens
Database: Harmonizome dataset ESCAPE Omics Signatures of Genes and Proteins for Stem Cells
Study: PMID:19796622
Set type: PubMedID
Association: gene-PubMedID associations by PubMedID of publication reporting gene signature
Measurement: association by data aggregation

Positive association (877):
ABCA4, ABCB11, ABCG1, ABCG5, ABLIM1, ABLIM2, ABTB2, ACCSL, ACKR4, ACOT9, ACP3, ACP7, ACTA1, ACTA2, ACTG2, ACTN1, ACYP2, ADAM23, ADAMTS8, ADAMTSL1, ADAP2, ADCY5, ADGRF5, ADGRG2, ADRB1,
AFAP1L1, AFAP1L2, AFF3, AGTRAP, AHSP, AIM2, AK3, AKAP11, AKAP6, ALCAM, ALDH8A1, ALG13, ALPK3, AMIGO2, ANK2, ANKRD34A, ANKRD35, ANKRD44, ANKRD66, ANTXR2, ANXA5, APCDD1, APOBEC2, APOD, APOLD1,
ARHGAP18, ARHGAP20, ARHGAP31, ARHGAP32, ARHGAP6, ARHGEF15, ARHGEF17, ARHGEF28, ARID5A, ARID5B, ARIH2, ARL6IP5, ARSA, ARSB, ARSI, ART5, ASB4, ASGR2, ASIC2, ASPA, ATOH1, ATP11B, ATP12A, ATP1A4, ATP2B2,
ATP9A, ATXN1, B3GALNT1, B3GNT2, B4GALT4, BACH2, BCL2L15, BCL6, BDH2, BDKRB2, BHMT, BHMT2, BLNK, BMAL1, BMP2K, BMP6, BST1, BTLA, C10orf53, C11orf87, C15orf62, C1QL3, C22orf15, C2orf72, C3orf52,
C6orf15, C8orf88, C9orf152, CA7, CABLES1, CABS1, CACNA1C, CACNA1S, CACNA2D1, CACNA2D3, CACNB4, CACNG1, CADM3, CADPS2, CALCA, CALCB, CALCOCO2, CALML3, CAMKMT, CAMKV, CASQ2, CASS4, CBFA2T3, CBLN1, CCDC110,
CCDC169, CCDC172, CCDC190, CCDC3, CCDC39, CCN2, CCN3, CCND2, CCPG1, CCR7, CD109, CD163L1, CD2, CD274, CD38, CD40, CD46, CD96, CDH20, CDH3, CDHR1, CDHR4, CDHR5, CDKL1, CDO1,
CEACAM1, CEBPD, CEP112, CEP55, CERS6, CES5A, CFAP144P1, CFAP263, CFAP299, CFAP45, CHGB, CHIT1, CHRNG, CHST2, CHST8, CILP, CITED4, CLCNKB, CLDN5, CLEC10A, CLIC1, CLVS2, CMTM1, CMYA5, CNPY1,
CNTN1, COL14A1, COL4A5, COL4A6, COL5A2, COL5A3, COL9A3, COPS3, COTL1, CPB2, CPE, CPNE6, CPNE8, CPS1, CREB3L2, CREG2, CRTAC1, CRYAB, CRYBA1, CRYGB, CRYM, CSRP3, CST3, CTIF, CXCL14,
CYP11A1, CYP26A1, CYP26B1, DAB2, DACT1, DAG1, DCST1, DCSTAMP, DCT, DDAH2, DDC, DDIT4L, DEFA4, DEPTOR, DIAPH1, DIRAS2, DLC1, DLEU2, DLGAP3, DLX4, DLX5, DLX6, DMGDH, DMRTA2, DMRTC2,
DNAAF9, DNAH6, DNAI1, DNAJA4, DNAJC6, DNASE1, DNER, DOC2B, DOCK10, DOCK5, DPYS, DPYSL3, DRAM2, DTX3L, DUSP26, DYNC1I1, EBF2, EBI3, ECHDC3, ECRG4, ECSCR, EFHC1, EFNB1, EGFL6, EIF2S2,
ELK3, EMP1, EMP2, EN1, EN2, ENDOU, ENKUR, ENTPD1, ENTREP2, EOGT, EPOP, ESX1, ETS1, EVA1B, EYA1, FABP3, FABP7, FAM169BP, FAM217A, FAM81A, FBRSL1, FBXO15, FBXW10, FCGR2B, FEZF2,
FFAR4, FGD4, FGF1, FGF10, FGL2, FGR, FHL1, FHL2, FIBIN, FLG2, FLRT1, FLVCR2, FMO1, FN3K, FNDC3B, FOXA1, FOXC1, FOXD1, FOXD4, FOXF2, FOXG1, FOXL2, FRMD3, FRMD4A, FRY,
FRZB, FSTL5, FZD5, GABRP, GAD1, GADD45B, GATD3, GBP6, GCH1, GCHFR, GCM2, GDPD2, GFOD1, GFRA3, GJA3, GJA4, GJB3, GJB4, GJB5, GJC2, GJC3, GJD3, GLIS3, GMPR, GNA14,
GPAT3, GPC3, GPR160, GPR17, GPRIN1, GRID2, GRID2IP, GRIP2, GSN, GSTA1, GSTA3, GSTM1, GUCA1A, GZMH, GZMM, H2BC17, H3C2, HAL, HBE1, HBEGF, HEG1, HES3, HESX1, HEXB, HHAT,
HHIP, HNMT, HOXA10, HOXA2, HOXC10, HOXD8, HOXD9, HRC, HRCT1, HRNR, HS3ST3B1, HSPB2, HSPB3, HSPB8, HTR1F, HTRA1, ICAM2, IDH2, IFNG, IFNGR2, IFT70B, IGF2BP1, IGFBP5, IGSF1, IL6R,
ILDR1, ILDR2, INHA, INKA1, INO80, INPP5J, IRAG2, IRF2, IRGM, IRX1, IRX2, IRX4, ISG15, ITGA11, ITGA9, ITGBL1, ITM2A, ITPKA, JAK2, JAKMIP1, JAM2, JDP2, JPH2, KALRN, KANK4,
KANSL1L, KAZN, KCNA6, KCNH3, KCNIP2, KCNK12, KCNS3, KCNT1, KDR, KHDC3L, KIAA0513, KIF26B, KIFC3, KIT, KITLG, KLF14, KLF2, KLF8, KLHDC8B, KLHL13, KLHL29, KLHL30, KLHL41, KLK10, KLK3,
KNG1, KRCC1, KRT9, LAMA1, LAMA2, LAMA4, LAMC2, LANCL3, LATS2, LAX1, LCE3C, LDHAL6B, LDLRAD2, LGR5, LHX9, LILRB4, LIMS2, LIN54, LIX1, LIX1L, LMCD1, LMNA, LMO2, LMO7, LMX1A,
LOXHD1, LRP2, LRPAP1, LRRC34, LRRC63, LRRK2, LRRN1, LRRN2, LSAMP, LY6G6D, LY6G6E, LY75, LYN, MACF1, MACROD1, MACROD2, MAN2A1, MAP4K3, MAST4, MAT1A, MB, MECOM, MEF2D, MEIOB, MEIS1,
MEIS2, MEOX2, MEST, MGAT5, MGAT5B, MGLL, MICAL2, MOB3C, MROH8, MRTFA, MSC, MSH5, MST1R, MSX1, MUC16, MVP, MX2, MYADML2, MYCL, MYH7, MYL11, MYL2, MYL3, MYL4, MYO18A,
MYO1B, MYO1F, MYO5A, MYO5B, MYO5C, MYOF, MYOM2, NAALAD2, NCAM1, NDRG4, NEAT1, NEUROD1, NEUROG1, NEXMIF, NEXN, NF2, NFATC4, NFIL3, NFKBIA, NHSL1, NIPAL2, NKAIN4, NKX2-2, NLRC3, NLRC4,
NMNAT2, NNMT, NOS1, NOTCH1, NOTUM, NPAS4, NPPA, NPPB, NPR3, NPY, NQO1, NR2F1, NR4A2, NR5A2, NRCAM, NREP, NRG1, NRK, NRP2, NUAK1, NXF3, NXPE3, OAS2, OBSCN, OC90,
OCIAD2, OLIG3, ONECUT1, ONECUT2, OR10A5, OR13G1, OR1E2, OR4D6, OR4F6, OSBPL3, OTUD6A, OTX1, PABIR2, PABPN1L, PACSIN1, PADI4, PARM1, PAX3, PAX7, PAX8, PCDH17, PCDH20, PCDHB12, PCDHGA3, PDCL2,
PDE1B, PDGFB, PDGFC, PDZK1, PGA5, PGAM2, PGAP1, PGAP6, PGBD5, PHC2, PHLDA1, PHLPP1, PINK1, PIP5K1A, PIPOX, PKIB, PLA1A, PLA2G4E, PLA2G7, PLA2R1, PLAU, PLB1, PLCB1, PLCXD3, PLEKHA2,
PLEKHG6, PLIN3, PLSCR1, PLSCR2, PLXNA2, PMP22, PNLIP, PNPLA3, POLR3GL, POM121L2, POU6F1, POU6F2, PPM1E, PPP1R14C, PPP1R16B, PPP1R26, PPP2R2C, PRDM1, PRDM13, PRDM8, PREP, PRICKLE2, PRKAG1, PRKAR2A, PRKCB,
PRKCG, PRLR, PRMT8, PRND, PRNP, PROX1, PRR15, PRR9, PRSS16, PRSS23, PRSS35, PRSS46P, PSD3, PTER, PTF1A, PTGER2, PTGES3L, PTGFRN, PTGS1, PTGS2, PTH1R, PTPN20, PTPN22, PTPRB, PTPRD,
PTPRZ1, PYGO1, RAB11FIP5, RAB27A, RAB6B, RAB9B, RADX, RAP1A, RAPGEF2, RAPGEF3, RASD1, RASGRP1, RAX, RBFOX1, RBM20, REEP1, RFX2, RGMA, RGS16, RGS2, RGS20, RGS8, RHBDL2, RHCG, RHOQ,
RIMBP2, RNF122, RNF135, RNF141, RNF152, RNF182, RNF183, RNF24, ROBO4, ROPN1, RSPO2, RTN4RL1, RYR2, RYR3, S100A14, SAA2, SAA3P, SAMD5, SAPCD1, SASH3, SATB2, SAXO1, SBK3, SCEL, SCG5,
SCN3A, SCNN1A, SCT, SEL1L3, SELENOP, SERINC5, SERPINA1, SERPINA11, SERPINB1, SERPINE1, SERPINH1, SERTAD2, SEZ6, SFRP1, SFRP5, SGCZ, SGMS1, SGO2, SH3PXD2B, SH3RF2, SH3TC2, SHE, SHISA2, SHROOM3, SLAIN2,
SLC12A2, SLC12A8, SLC16A9, SLC22A23, SLC22A25, SLC25A2, SLC25A20, SLC28A3, SLC29A1, SLC2A4, SLC38A3, SLC47A1, SLC4A3, SLC6A4, SLC8A1, SLFN13, SLIT2, SLITRK4, SMARCA2, SMARCD3, SMPDL3A, SMTNL2, SMYD1, SNAI2, SNAP91,
SNX10, SNX29, SNX7, SOBP, SOD2, SORBS1, SOX21, SOX6, SP5, SP8, SPACA7, SPARCL1, SPATS1, SPESP1, SPIC, SPINK1, SPP1, SPTBN1, ST8SIA1, ST8SIA5, ST8SIA6, STAMBPL1, STARD13, STARD8, STAT4,
STK33, STOM, STXBP5L, STYXL2, SUSD2, SYNC, SYNPO2L, SYPL2, TAFA3, TAGLN3, TBC1D9, TBX18, TBX3, TCEA3, TCF23, TCIM, TCL1A, TDH, TDRD7, TET2, TEX19, TEX26, TFAP2B, TFCP2L1, TFF3,
TGFB2, TGM3, THBS1, TIAM2, TIMP1, TLNRD1, TM6SF1, TMBIM1, TMC5, TMEM106A, TMEM132D, TMEM247, TMEM63C, TMEM64, TMPRSS7, TMT1B, TNFRSF17, TNIK, TNNC1, TNNI2, TNNT1, TPM3, TPO, TPPP3, TPSG1,
TRIM16, TRIM36, TRIM47, TRIM63, TRIM72, TRPC6, TRPM1, TSPAN1, TTC22, TTC28, TTC9B, TTLL8, TTN, TUBA1A, TUBB2A, TXLNB, UACA, UBA2, UBA7, UBE2E1, UBE2O, UBTFL1, ULK1, UNC5CL, UPK1A,
USP46, USP48, USP9Y, VGLL3, VIL1, VPS54, VSTM2L, VTCN1, VWA3A, WDR93, WNT5A, WNT5B, WNT7A, WSCD1, XPNPEP2, YPEL2, YPEL5, ZBTB44, ZC3HAV1, ZDHHC14, ZEB2, ZFP42, ZFPM2, ZNF536, ZNF560,
ZNF710, ZNF780A

Negative association (408):
SYNDIG1L, CXCL10, AVPR1A, LDHA, IL36R, DLK1, BRME1, PRSS8, COX7B2, HOXB4, TRIB2, GABRA3, HSD11B2, DENND2D, PROM2, TNNI3K, GDAP1, CPZ, FANK1, LCAT, IL31, BCL11B, LRRC27, CNKSR3, THBS4,
ADAMTS19, SULT1C2, MYRF, COLEC12, LEF1, C1orf210, H2BC27P, LRRC10, SLC9A2, NEUROG3, IRX5, SLC35F3, ARRB1, DNAJC11, IQCF5, MPZL3, HLA-G, NMI, MCC, IL17RE, TMEM184A, MMP25, GPC6, CDH26, SLC35D3,
LRRIQ1, RFPL4B, ZNF169, OR1N2, KCNQ3, PDE4B, EFNB2, OVOL1, TMEM238, PTGER4, DLGAP1, ITGB8, FOXP1, PCSK9, KIF6, KIF21A, LRRC2, SNCAIP, CYP19A1, ODAD4, CFAP206, GDF1, ABCC12, SOX11, POU3F3,
EPHB1, ISOC2, ARHGAP22, KIAA0408, CYSLTR1, INHBB, PDZD2, RRAGB, IL22, PTGER3, PLCD1, GPX6, BST2, RASD2, HYCC2, POU4F3, HAPLN4, PITX2, KCTD16, SLC19A3, CDCP1, RBP7, TIMP4, GGTA1P, CLDN11,
MAB21L4, DCN, SLC35F1, LAD1, NKX3-1, C1QTNF2, CD207, PROK2, TAF6L, TMPRSS11D, AHRR, CEACAM18, FLT3, GATM, ZNF25, PSORS1C2, MCOLN3, NKD2, NMNAT3, HOXB13, OR1I1, ZDHHC19, CIDEC, SLC20A2, UTP14C,
CA3, SNN, GABRA2, EPHA1, PCDHA4, TRPC1, OTX2-AS1, SPINK5, XDH, TMEM100, COXFA4L2, CAPN15, LYZL4, CAPN3, PLAAT1, SPACA6, SACK1B, KRT16, QRICH2, LRP8, C2orf81, HDX, ARHGEF9, ZNF583, THSD7A,
FAXC, PPP1R9A, OR5B21, RAMP2, METTL24, RAB17, TMPO, MAL2, DNMT3B, PBX1, ELOVL3, DLEU7, POU3F1, EDN2, C17orf67, TMEM45A, CALCR, PDE5A, HLF, KCNJ10, ADIPOQ, ZNF454, SUV39H1, SLC16A10, RASSF6,
ARTN, IRX3, PLCE1, SHBG, OCM, MRC2, RXRG, RERG, CYP7B1, TMEM213, PRM2, GALR2, MPPED1, PHACTR3, FANCD2, H2BP2, SLC22A7, KCNS1, PSCA, TMEM252, KCNJ3, MFRP, SOCS4, P2RY2, HSD17B6,
MYO1G, HOATZ, EPAS1, TFPI2, SYT4, CACNB2, TMEM54, TMEM35A, FAM184B, RAB19, GPR21, HYDIN, PDYN, PDE2A, OR12D2, KCNJ9, COL26A1, SOAT1, FADS6, JADE2, QPRT, IDI2, OR5M11, STEAP2, CYP2S1,
C8A, DMKN, LOC100652824, LRRC31, CDC50B, CCND1, SLC26A9, MYOZ3, ACTL10, TAL1, SLC1A3, MMD2, ST8SIA3, SLC10A4, SULT1B1, RDH8, SYT9, NPAS2, FBLN1, P3H2, KRT17, C3orf80, KCNE3, BICDL2, FADS2,
RND3, C1QTNF9, CNTFR, CHST13, SCG3, ADGRB3, MYRFL, FGF8, SHANK2, BNIPL, ANKRD9, CXCL12, OPRL1, SLC17A6, SLITRK3, CRISPLD2, LY96, NPAS1, RNASE12, APLN, TRPT1, NXPH1, STOX2, SLITRK5, HS6ST2,
GLT1D1, PRPS2, HOXB5, CDK2AP1, CNTN5, NANOS3, SLC41A2, NTRK2, LRRC75B, PSMB9, PRSS22, PLEK2, APOL2, SMIM5, FREM3, MAFK, TPH2, CRIPTO, MYBPHL, MOS, CDH10, CRLF1, WDR72, FIGLA, ALOX15,
FTCD, LDOC1, FBXO16, TAAR2, TSPAN8, ATP6V0A4, CNGA3, NAP1L5, PFN4, FZD3, GFI1B, FGF14, CARD11, CLEC4G, DOK2, GAL3ST1, WNT8A, VWDE, PLA2G10, SPMIP9, DIDO1, SLC6A8, RASL12, H1-6, NKX6-3,
DNMT3A, SHOC1, UBE2DNL, KIAA1755, JPH1, HPGD, PNLIPRP2, OR51I2, HAS2, ATP7B, MACC1, SLC26A4, MFAP3L, OR10H3, EPOR, LMTK1, CLNK, GRM6, CLDN7, POU4F2, MARVELD3, CRABP2, GRAMD1C, HOXB1, HAS3,
TMEM45B, CFAP77, ZCCHC18, SULT2B1, GRP, ELMOD1, SLC6A13, IL7, SLC23A2, ATOH7, WNT3, SLC28A2, CTSS, ZNF629, SCNN1B, FKBP10, CALN1, SPACA1, PTPRU, CABP4, CIMAP2, TMEM263, HSBP1L1, GNG12, CYYR1,
TCAM1P, BCL11A, MT4, KRT73, ARHGAP24, KCNA1, FRMD7, SNCA, LRFN2, FXYD4, CYP4F8, AADAC, DUSP9, SLC6A1, SCARA5, RXFP1, OPRK1, MYC, ANGPT2, CYTIP, HR, SNED1, CLCA3P, LAT2, GABRR1,
LOC100132146, CTXN3, COL25A1, HOXA9, CTHRC1, SVIP, ACP6, LRRC3B
